Organism: Homo sapiens
Source: ChEA3 tissue library, heart
Content: genes co-expressed with the factor in samples of this tissue

Co-expressed genes (300):
MROH3P, RESP18, SPANXC, C1QL2, TUBB8P6, PYDC1, DPEP3, LGALS7B, SEMG1, SLC32A1, CD164L2, OR52A1, RTBDN, RBPJL, C1orf94, HLA-G, TUBB8B, CLDN3, C19orf84, AC104131.1, RP11-88I21.1, KRT75, SLC25A3P1, PALM3, MAGEB17,
RP11-44N17.1, C7orf57, TPSP2, BARX1, PTPRN, CCDC92B, CDX4, FBXL16, SOX14, TLX3, GRM4, GAPDHP37, AADACL3, FGF4, CTC-458A3.1, ANKRD33, GRB7, CAPG, PADI3, UNC5A, TMEM132D, GH2, PDCL2, CTB-88F18.3, CLDN7,
DMRTB1, LSR, NGB, HMGA1, GRHL3, LLNLF-173C4.2, GAL, MATK, AF165138.7, TUBB2B, SNCB, CRB3, CPNE9, RP11-356M20.1, CLDN6, ST14, EEF1A1P34, RPLP0P11, SPATA16, EPHA1, FAM90A28P, UPP1, PKP3, SPINT1, CKMT1A,
ARHGAP40, PRSS8, SOX15, HMX1, RTN4R, RPS15AP9, NR5A1, RP1-146I3.1, CYP2S1, VGF, ANO9, ADGRG5, KREMEN2, CARMIL2, RP11-147K6.2, RP11-168P6.2, GPR143, PYY, RIT2, SFN, VSTM2B, HTR2C, RDH8, CHGA, GAPDHP63,
GAPDHP44, OLIG2, BTF3P7, CRYGD, CALHM3, RPS4XP19, CFL1P4, GAPDHP29, FBXO2, EPHX3, RP11-543B16.2, LARGE2, RP11-329A14.2, ETV4, MAGEA12, ZNF165, RP11-440K22.1, GARIN1B, RP11-166J22.1, RPL7AP38, RPL34P33, CKMT1B, RP11-104D3.2, ZFP42, RPL10L,
PABPC1L2B, RPS3AP22, HPDL, MAGEA2B, CRYBG2, RPL7P5, KRT16P2, NECAB2, RPL12P21, P2RX2, RP11-126D17.1, LYPD3, TUBB2A, GAPDHP51, RP11-451J24.1, RPL8P2, EEF1A1P17, LMTK3, KCNF1, RPSAP49, RPS7P6, PKMP4, HCG4P8, SPMIP9, PMEL,
PRSS41, HTR3A, CHRNA9, RHOV, ALG1L7P, LHX5, RP4-595K12.2, RP11-672L10.5, RPL21P13, SPANXD, ASS1P6, PDE6G, KRTCAP3, RPL13P, SP9, PRR35, AC068137.13, RPL3P5, ELMO3, ENO2, GABRD, KDF1, KCNQ2, RP1-15D7.1, GAPDHP65,
CBLC, TCERG1L, RP11-77P16.1, UBBP3, RPS23P7, FOXH1, ACTBP2, RP11-307I14.2, ACTBP1, TMPRSS11E, TUBB8P7, SMIM24, CRYGEP, EIF5AP4, NKX1-2, RP11-458F8.3, UBBP4, KRT16P1, PRSS57, FAM131B, CD19, POU3F1, CDC42BPG, RTP1, RPS18P13,
ZIC2, RPL17P51, MSGN1, KB-1683C8.1, DPPA2, RP11-389O22.4, RANP5, TEX19, PRSS29P, RPSAP11, EEF1A1P15, NPM1P50, TBXT, BHLHA9, GDAP1L1, RP11-759L5.2, CACNG5, RPS6KA1, TUBB8, GAPDHP46, CRMP1, AP000354.2, GNG4, HTR6, RP11-313E4.1,
RP5-878I13.1, TERT, SEPHS1, STMN4, AC009413.2, GABRQ, EBI3, BAIAP3, NANOGP8, SSC4D, MAB21L4, NANOGP2, LPAR2, CTC-512J14.7, KRT8P10, RPSAP28, CDC20, SAR1AP1, PKMYT1, DENND1C, TMEM125, BCL2L12, HMGA1P1, RP11-229A12.2, MAGEA6,
KLC3, CLIC1P1, CALB1, RP1-228H13.1, CLPSL2, KLK13, SYT5, PLAU, RPL17P20, KLK8, MAGEB2, EEF1A1P38, RPL29P2, VRTN, GUCA1A, AP1M2, POU5F1, RP11-214N15.5, DYNLL1P3, RPL17P11, LHFPL4, CYP2A13, ECEL1, RP11-561B11.1, TRBC2,
HRK, RP11-267D19.2, NUTM1, FTLP14, RPS4XP21, RBM46, SUSD3, CYP26A1, GCGR, RPS24P6, BNIP3P9, RPS2P2, CTD-2063L20.1, PRR23D2, C1DP2, ANKRD24, PRR23D1, RP11-28P17.3, RP1-182O16.1, NUDT15, LCK, FOXA3, CCT5P2, COX5BP1, DCAF12L1

Transcription factor: RAX (retina and anterior neural fold homeobox)
